Factor: TAF3 (TATA-box binding protein associated factor 3)
Organism: Homo sapiens
Source: GTRD 20.06 (part 1 of 3)
Method: at least one ChIP-seq meta-cluster of the factor in the promoter, -1000 to +100 bp from the transcription start site

Bound genes (8006):
TRADD, AMOTL2, LOC124904613, TXNDC9, RXRA, HAUS5-DT, RAB5C, BTG2, TFAP2E, MRPL20, ENSG00000229388, ATP2A3, ENSG00000260565, TESK2, CFL2, AMACR, CRLF3, BCAR3, ZNF79, SLC2A6, CAMK1, MACROH2A1, ELAPOR2, MBD4, TMEM63A,
NELFCD, Z98752.4, ENSG00000229989, UBA2, MED23, PFKFB4, TSPAN4, MPG, OXLD1, SPPL2B, PTP4A2, ARMC7, STRBP, ZNF283, PPT1, RHOB, BMS1P4, GORASP2, EEF1D, NCF4, SNORA78, ZNF408, ACTN3, VDAC3, MED7,
DNAAF5, ATOSB, MTERF1, INO80E, ARHGEF9, NAGA, TNFRSF11A, SDSL, PLPBP, PPA2, CTPS2, ELOA-AS1, ENSG00000253603, SIRT6, WDR31, ACADVL, GPR160, RNU7-27P, PDLIM5, ENSG00000272894, AC093512.1, ENSG00000264772, RNPS1, ATG2A, LONP2,
YIPF7, NYNRIN, INTS6-AS1, ENSG00000224157, PSMD8, ZNF546, FERMT2, THOP1, CZIB-DT, GMNC, KLHL2, ENSG00000270673, UCK1, FASTK, MKS1, RAD1, LOC101927572, KCTD2, SOWAHD, HPCAL1, RPL18A, CCNT1, HIF1A-AS3, CENATAC, HSPA4,
BLOC1S5-TXNDC5, MTCH2, SAFB2, ENSG00000255234, ENSG00000274798, RPL17, CTC1, LOC102723324, CDC123, DCAF15, MLF2, NECTIN2, EHMT1, SH3BGR, TRAF7, TRIM59, SMAD3, UBE2D4, ENSG00000274605, ORMDL3, H2BC13, GPR157, VAMP7, ZNF410, RPL14,
FRG1JP, ENSG00000282840, SNRNP48, SLC28A2-AS1, RTCB, ZDHHC4, LSM5, CIC, RNASEH1, SMCR8, AAK1, HLF, POLE2, SNHG15, CCND3, FGF9, ATP2A1, HAUS2, ENSG00000206120, ADCY7, SDHAF3, RPL37, BTG1, BCL9, LOC100652758,
ATPSCKMT, ALDH3A2, CALM2, TOMM22, AC016027.1, AEN, RNF4, USP36, PNPT1, UBE2D2, PHLPP1, JSRP1, CDKN1C, VPS13B, PYCR3, MEAF6, SLC38A6, CSPP1, SETD9, WDR1, MYBBP1A, ZSWIM7, WWOX, ITGB1-DT, GPATCH3,
ARL4A, GLS, VPS35, LINC00662, HOXA3, HOXA10-AS, SLC25A39, ENSG00000169084, TMEM132A, SENP7, ARL15, EXD2, SPRY4, ACTN1-DT, LYAR, AC138207.4, TAF9, SMARCA4, ESRP1, LGMN, PITPNM2, BCL10, CYBC1, NSMCE4A, ATRX,
SORBS3, HERPUD2, AKIRIN2, NIPSNAP1, SDHAP1, KBTBD7, NFKBIZ, SPAG4, FAS, CACNA2D4, SIN3A, MRPL51, GTSF1, ZNF778-DT, PLA2G4C, SMKR1, HEATR5A, C5AR1, CIP2A, ATP5F1D, SLC5A3, SOD1, GNB1-DT, MAPRE2, ENSG00000266929,
ENSG00000266202, STX16-NPEPL1, AFF4, STUB1-DT, TERF2, SRPRB, MIR7845, ZSWIM6, POLR1A, NUP88, STIP1, CYTH2, LRRC49, MPHOSPH8, CAMK2G, UNKL, AP001160.2, XRCC6, ERI2, MCM5, DNAAF8, NUP107, ENSG00000258569, MKKS, CWF19L1,
KIF15, ENSG00000176700, NT5C, CDC25C, MTDH, NOL8, SLC25A14, TBK1, NDUFB10, MOSPD2, ENSG00000229715, USP35, IL17D, STK16, ZNF594-DT, TECPR2, PSMD14, ZFHX4, ENSG00000260714, TMEM9B, RPRD2, GFPT1, CTU2, MAP2K5-DT, SLC71A3P,
SLTM, BCORL1, CASC3, ANKRA2, ZNF121, LOC105370532, ZNF365, TVP23B, NGFR, PCYT1A, RPL13, FAM53A, TRAPPC8, NEBL, ADNP, TPM3P9, TIAL1, NIPBL, VPS37D, AC024267.6, ENSG00000152926, PDZD11, CTB-30L5.1, LMX1B, ZNF689,
ITGA7, CDK13, ACO2, PITPNA, TPRN, Z99774.1, MC1R, DRG2, CENPS, FAT1, TTC31, AC103564.1, TAF1C, ENSG00000279605, ZNF713, RCHY1, PCBP1-AS1, KLF6, SRD5A3-AS1, ACP1, HSCB, AC010654.1, RPS12, ZNF655, APAF1,
VWDE, ARL2BP, FIBP, DEPDC4, RBM27, COP1, BBS2, SMC2, TAOK2, WEE1, GALT, ENSG00000281808, ACOX2, EXT1, TASP1, AC068790.6, ERVMER34-1, GOT1, WASH3P, SLC25A1, INCA1, UBE2L6, CREB1, RRS1-DT, MAP3K8,
ATF3, SBNO1-AS1, CFAP97, FLOT2, ZFP30, HLX, CLCN2, SLC38A10, SNORD15A, PRPF39-DT, FOXA3, DIDO1, PAK4, LMF1, NAPRT, MMP25, MYOM2, ZNF267, FARP2, ARFGAP1, SYT7, DST, CCHCR1, GPR176, SIGMAR1,
ENDOV, SNAPC4, AURKAIP1, WRAP73, PPP1R13L, APLP1, NUP50, CTHRC1, RNF213, SUPT3H, DESI2, GANAB, INTS2, H1-9P, EFHC1, JADE2, ENSG00000280194, SBDS, ZNF235, METTL25, DPH2, MORC3, FBXO46, RABAC1, CAMSAP1,
MTTP, METTL21A, ANP32E, YY1AP1, EWSAT1, MIGA1, GLO1, POLG-DT, ENSG00000140650, LRPPRC, ENSG00000203761, DNAAF11, PTDSS1, FHIP1B, MFSD11, IGSF9B, STKLD1, PSMD11, NUB1, POFUT1, ELF3, ZNF767P, PUM2, NCDN, ZNF598,
SRP72, DHPS, QPCTL, KLK8, WAS, NDEL1, HCG9, SMG1P5, COMMD1, PFN1, CLDND1, TMEM222, MAP4, MYD88, RBBP4, ZNF391, ZBTB17, PEX3, ADAP2, BCOR, ST6GALNAC2, REXO5, PFKP, OSER1, PLAUR,
STRN3, SBDSP1, MAN2C1, AC090607.5, ENSG00000203546, IDH3B, MBD3L1, AL020996.1, ROPN1L, OAZ2, COG8, PITPNC1, DLGAP5, STAT2, PUS10, FKBP3, RNU6-92P, BRIX1, XRCC1, ST3GAL3, ALAS1, PKM, WWC1, MTR, AURKB,
PGLS, KHDRBS1, CFL1, NSMCE1, CDK14, PIBF1, AKAP2, CACNA1A, RPS14, NOL10, ENSG00000278077, GSTZ1, ABCB8, MCM10, RPL23AP82, CPNE7, PMS2P3, AC022509.3, ZNF608, BCKDHB, PTPN13, SPIRE1, ENSG00000223797, SLC26A6, DYNLT3,
ZBED3-AS1, ALKBH6, SP6, ENSG00000230400, RBM14-RBM4, AC025287.2, SLC8B1, NOS3, SYTL1, ENSG00000266036, STX12, RBM15-AS1, CFAP36, PHOSPHO2, NAB2, TXNL1, RERE, ENSG00000120709, SKI, MXRA7, AL360012.1, PXN, CTR9, ENSG00000249345, PHTF2,
F8, SLC43A3, PTTG1, LINC02356, ARRB1, ENSG00000265451, RIOX2, ULBP3, HMOX2, COMMD5, POLR3B, MIR4519, PXN-AS1, NACC2, IRF7, NEK9, ANXA2, NCOA2, MTA1-DT, CTIF, SLC5A6, NOC3L, EPM2AIP1, RFK, MED17,
ENSG00000228265, DCXR, MRPS7, ACVR2B-AS1, ACAT1, C22orf23, G6PC3, PPM1G, BRAT1, KIF2C, SVIP, THOC7, NR2F1-AS1, RIDA, OIP5, GATD1, PYCR2, ATL3, ENSG00000249673, EIF4A1, SRGAP2B, RMI2, ASAH1, SDR42E1, AL358933.1,
AL118558.3, ENSG00000258186, CHD6, ENSG00000267261, ZSCAN31, RBCK1, AL353708.1, GLMN, C1orf35, ODF2, GDPGP1, KDM5C, CHERP, DCTN6-DT, NOA1, CHMP4A, GPHRA, TMEM150A, LSM2, AC104187.1, YAP1, KMT5A, TBXAS1, GABARAP, HEXD,
POM121C, IAH1, ZDHHC5, PRPS1, AP5S1, CCP110, MED25, LINC00240, THAP5, DHFR, VKORC1L1, MTA2, ENSG00000280717, BTNL12P, COPS6, DERL2, AC087289.2, ZFC3H1, C1RL, MMP28, MSL2, SLC25A23, SRGAP2, ACE, AC128709.1,
FBXL12, NHLRC2, LARP4, TRIT1, GGPS1, PPP3CA, CCNB3, ZZEF1, ZNF436, IPO11, TPM1, ENSG00000272752, FAM21EP, ENSG00000248275, ANKRD36B, SLC38A2, DNAJC14, PPFIBP1, LRRIQ3, NFATC3, DVL3, BBS4, SCARNA13, CFL1P1, ENSG00000169093,
FOSL2, STAG3, LFNG, PRDM11, RHBDF2, MED26, GDAP2, ZSCAN26, PCSK4, PCGF1, LYSMD3, PLSCR1, RASL10A, EMC8, TCP1, FGFR1, CDCA7L, TMSB10, FOXO3, ENSG00000277112, THAP10, DENND11, SAFB, COL6A4P1, RNF38,
BRINP3, DSTN, FYN, BMP6, RAB2A, NICN1, RABL2B, ERBB3, RNF31, UNC119, GPRC5C, ZBTB20, TLL1, TEX9, PRKCSH, PSMD14-DT, TMEM87A, STK38, ABHD3, F12, ENSG00000267852, NDUFA13, ENSG00000260081, ALG1, DICER1,
AL023803.3, UBTF, PDSS2, CCNY, EZH1, IL1R1, IGSF1, JAG1, OTULIN-DT, LOC124903031, BRCA2, EMC9, ARL5A, SERPINH1, MRPS31, MED15P9, PDCD10, JRK, ENSG00000223478, DCP1B, POGK, ENSG00000281501, LSM14A, SMPD4, ABHD17B,
USP20, H3C12, NFU1, CCDC92, VTA1, MAGEF1, FAM47E, MTO1, MTARC2, DHX33, CECR2, DGKZ, LOC124900193, PLCB3, GAN, ENSG00000236269, HSF1, SLC25A24, JMJD8, REXO4, PIK3R3, PRDM10, TRMT61B, EML2, AL354919.2,
COX6B1, SLC4A11, GZF1, FANCL, PRIM2, ANGPTL4, ENSG00000271002, SZRD1, TADA2A, ZIC2, HS3ST1, NOTCH1, RASGEF1A, HTRA2, ETAA1, FAXC, ENSG00000228065, FAM86GP, DYM, GTF2B, CEP152, MAPK14, ARNT2-DT, GPN3, PSMC3,
ABITRAM, CELF1, HMOX1, ARMH4, ZNF628, VPS35L, CFAP184, IFT80, NCOA3, TRIM47, VPS9D1, LZIC, MYO1E, FAF2, ERMAP, CCNF, EFNB2, NPDC1, POLR2J4, UBQLN1-AS1, SNX16, AL354707.1, PSMB6, SUGP1, ZC3H14,
AC008763.1, SREK1IP1, PAM16, NDUFA6, HMGB3P22, SBNO2, IPPK, ENSG00000223546, RBIS, RTL10, ABCC4, SEM1, TMEM62, C11orf71, SNTB2, THBS1, ENSG00000253618, MAPKAPK3, AL138995.1, DDX60L, ADPRM, ENSG00000234336, WRAP53, SNORA80B, ZNF581,
RAD23A, ENSG00000272205, SCUBE1, ZNF70, SOCS3-DT, MAP7D1, ENTPD7, BRMS1, NUP160, IPO9-AS1, TLK2, EAF2, NPRL3, KLF3, LINC01844, SNORA17A, LOC105369167, ENSG00000234350, DCDC1, ENSG00000228274, AC078846.1, RALY, TFAM, MORN3, ST7L,
COPS9, RBM38, LRBA, RAD9B, ENSG00000250692, HSPA9, SUCLG2-DT, GPR107, MTOR, COG2, H3-3A, KCNK13, SLC39A3, SIX4, ATG9A, CLN6, ZNF786, TICRR, SPMAP2L, MICAL3, LRRC41, FRG1BP, OTX1, POLM, ENSG00000272523,
RFX5, TSLIG2, CCDC91, ZBTB38, RNU6-1, LRRC61, DKC1, CWF19L2, SLC66A1, RPL6, AL691432.2, ZNF584, FBXL8, COX10-DT, GEMIN4, LMAN2, MIR4727, MT2A, ENSG00000229766, ADM, COL9A3, ENSG00000215878, ANKS6, ENSG00000261423, FGGY,
AP001437.1, DDX19A-DT, DDA1, FALEC, BMP1, TFIP11-DT, RNF34, ELP6, TFAP2E-AS1, LRP2BP, ENSG00000148362, RNU12, METTL16, ATAT1, ING5, PPP2R5A, AC120024.1, CANT1, ALDH4A1, SUGT1P1, PIGK, VCF1, APLN, MIR3678, LIMD1,
MTNAP1, GPHN, GCLC, ASL, TERF1, COA8, TRAP1, RAB6A, PTK7, METTL26, CLBA1, CCDC14, WDHD1, NR1H3, GTF2IRD1P1, HNRNPH1, AC004771.4, LRRC8E, COX4I1, SNORD54, ATP6V1B2, RPAP1, UBE2S, BAIAP3, NUDCD1,
USP24, CCDC57, NPM2, ENSG00000224680, ENSG00000257052, RFT1, MORF4L1, DPH1, PKD2, SRSF8, BAIAP2, PLRG1, ERRFI1, MTMR4, AMD1, SUGCT, PNO1, GMPPA, ENSG00000267314, TNFRSF10A, SDF4, PLK4, AP3D1, DHX37, RNF141,
YWHAE, ENSG00000237298, SPIN2B, TRAPPC1, SQSTM1, CINP, TPD52, NUP43, NT5C3B, EBAG9, DRC9, LINC00839, SOCS4, CLIC4, ZKSCAN2, RNU6-8, PITHD1, AL158211.3, FGFR4, MGAT4B, ULK2, PPIE, ATP2B1-AS1, PHPT1, CEP43,
HDAC5, SEPTIN7-DT, KIAA1328, RSBN1L, MYCBP2, PURG, MIR4638, IMMP1L, MAST3, HINT2, DPH6, ENSG00000277922, CAV2-DT, LOC100507250, ENSG00000273154, PDPK1, NOP14, DSP, SPDYC, ZSCAN29, NFKBIA, PHF2, MRPL19, ENSG00000254678, GEN1,
AL590714.1, USP32, C2orf76, LOC124904039, SLC9A3-OT1, PSMA6, KIZ, PREPL, SYAP1, JMJD6, TMEM64, PRDX1, NHP2, IKBIP, ENSG00000259577, ITFG2, PHKB, KRAS, TUBGCP4, TTC23, ENSG00000261147, LEPROT, ECD, DHX35, SIX5,
RGL1, SYPL1, PLXNA3, ANKRD46, HEXA, DIS3L, AARS2, WDR62, NADK2, RNU6-2, POLA2, NIPSNAP2, IMMP2L, METTL2A, EZR, GEMIN7, MSTO1, UBXN8, ARL1, TKT, POLQ, PHYH, FAM86EP, PHKA1, IL6ST,
SYN2, CDK20, PPP4R2, CMAS, SF1, RPAP2, ELP5, NAT1, ESR2, ZNF714, CENPE, COX7A2L, TRIM25, TSPAN9, PSMC6, ENTR1, MIR3613, LRPAP1, PDGFA, RACK1, ITGAE, EMG1, AIP, RTN2, AGK-DT,
PPP1R12A, POLRMT, MARCHF6-DT, TRUB1, MTG1, LEPR, UNC13A, SNHG12, LEMD3, BMP2K, AC243585.2, USO1, HUS1, ARSK, CENPBD1P, FBXO4, TBC1D8-AS1, SIDT2, TTC12-DT, RABGGTB, HMCES, ATXN2L, PNRC1-DT, KDM5A, MINCR,
CBFB, ARHGEF11, ALDH7A1, ENSG00000204860, TRPC4AP, ITPR1, CEP120, H4C2, NDUFAF3, KBTBD11-AS1, PLEKHM2, STOX1, DOCK5, PRR14L, OCIAD1, SNRPD3, TAF8, ENSG00000186301, SNORD95, ENSG00000275198, ASH1L, NDUFA9, AC079447.1, CLCN7, CLYBL,
HNRNPA2B1, ENSG00000245322, HOOK3, HBG2, BLOC1S5, PPP1R14B, DNTTIP1, HNRNPH2, SOAT1, ARF1, C16orf95, ENSG00000283515, ENSG00000260742, PTGES3, PPIL6, CFAP210, COQ10B, AC233992.3, PRPSAP1, TPT1, ADIRF, PMS2P4, TMEM106C, LRCH4, SLC23A2,
RRP12, RLIG1, ARHGAP42, RPL10A, CDR2L, CDC42EP1, DAB2, YIPF2, ASPSCR1, IZUMO1, CDK2AP2, TWNK, FUNDC2, C1GALT1C1, BRAF, PTPRS, ZNF576, SRRM3, SLC30A9, CCT6B, LRRC57, EIF3B, SLC9A6, ENSG00000276141, SRC,
SOCS3, RBFOX2, EPHB4, PREX1, NBAS, MRPL30, CCDC9, ENSG00000277511, GEM, TRIP12, VPS36, ECHDC2, SDCBP2-AS1, AC100835.1, TMC5, ZC3H15, WDPCP, HPS1, GNB5, GTF3A, ENSG00000239881, CDC45, AL645941.1, AC103591.3, RAB3GAP2,
DMAC2, SRP68, AHI1-DT, SLC45A4, UQCC6, LINC01962, ENSG00000254973, ROMO1, GINS3, MACF1, ZDHHC3, TTC7A, MVD, ENSG00000255663, NAA40, ABTB2, DYRK3-AS1, MBOAT1, ENSG00000282996, BRINP3-DT, FZD7, AC012676.3, TMEM18, AC011466.1, HEXB,
KRT8P12, ERI3, PRKG2, BTN2A2, CDCA8, RPL13A, PARP8, RNF167, ATP1A1, PDIA6, RBAK-RBAKDN, PSMB10, ENSG00000261884, SOX9-AS1, CSE1L-DT, ARF6, MRTO4, DENND2B, ENSG00000234509, SH3PXD2B, TRIR, ABL2, TMEM86A, WDR26, PTMA,
CILP2, CGGBP1, TECR, ASAH2B, TIMP2, LONP1, SNORD48, DPM1, PNPLA8, IFT25, ECI2, NOPCHAP1, GPR199P, EXOC7, DNTTIP2, RAP1B, KLHL29, GDI1, SLC41A3, ANAPC4, MIR3190, PRR11, ASB8, FOXO1, SMIM14,
SIKE1, C8orf76, TEFM, ENSG00000259827, RBM45, NEK7, SLC25A28, MARS1, POMGNT2, PIM3, PCBP1, SSH1, HAUS3, KLHDC10, MEMO1, GNG12-AS1, FBXO22, CYC1, POLR2B, ERICH1, FRG1CP, NRSN2, ENSG00000272647, ITGA5, HAS3,
GDF5, LOH12CR2, ENSG00000100101, ZDHHC21, NSUN2, ENSG00000261553, PLGRKT, MAU2, CRACD, LOC100422399, CEP135, DCXR-DT, ENSG00000223799, C1orf74, TMEM91, SLC30A3, AGFG1, YLPM1, DTX3L, ARHGEF4-AS1, SLC25A45, SNX3, NRIP1, DUSP28, ENSG00000258311,
ACBD3, ACTR10, SLC35A2, DCAKD, NIFK-AS1, NECAB3, ENSG00000283590, CAPZA1, SEPTIN7, VSIG10, LRRC59, SREK1, SEMA3F, GOLM1, MTHFD2L, VMA22, BRWD3, DNAJC27-AS1, GPR137C, NUBP2, SYMPK, BORCS5, ARMCX5-GPRASP2, SON, ZFTRAF1,
RCN2, CHST14, ERLIN2, TPD52L2, MBNL1, STXBP5, ATP5F1B, ZNF573, SLC22A17, MMAB, KRT7-AS, MRPL38, STXBP1, EXOSC7, GIPC2, FASN, ITFG1, PNPLA5, GSE1, RPS20, DCTN3, B4GALT1-AS1, OASL, SMG8, RNF40,
DNAJA2, MIF4GD-DT, RWDD3, TRIM59-IFT80, SLC71A2, TRAPPC12, ENSG00000180385, MARCHF6, MED6, EIF3J-DT, UEVLD, COX20, ZNF445, PANK4, PIGG, CDNF, LMBR1L, ADAT1, CA8, MIR5696, SWT1, TXNL4B, TBC1D8, VTI1B, PPP1R15A,
H2AC25, OXSM, UBXN2B, CDADC1, UBE2D3, ZKSCAN1, CSRNP2, PHF21A, ZFP90, DNAJB1, FSD1, ACYP2, ARL6IP6, PPP3CB-AS1, NAGPA-AS1, BCCIP, DDI2, ACTR3C, HSPH1, AP001267.1, PSMD5, POLA1, SNX4, TMEM94, AC008115.1,
ENSG00000273004, ENSG00000233902, STRIP2, KBTBD11-OT1, FIZ1, TSR3, ACTL6A, CCNI, DNAJA1, ISY1, GLRX2, ENSG00000259080, GABRQ, CLEC4OP, UTP15, PHF7, AP4S1, TNFRSF10D, DUS1L, CLPTM1, USF1, ATG4B, SCLY, FHIP2B, CTBP2,
TBP, TTLL7, LASP1, ENSG00000272734, TMEM87B, DZIP3, AC048341.2, NPHP3-ACAD11, AFG2A, MISO1, PGLS-DT, NDUFB1, IL18, PKNOX1, ADIPOR1, SLC25A19, CNOT7, MIR4664, ARHGEF18, MGMT, ZNF414, VAMP8, GCN1, STYX, USP34,
ZFAND2A-DT, AC119427.1, DHX9, PPFIA4, JAK2, ATP5PO, UBE2J1, CDCA7, SEPSECS, SNAPIN, RHBDD3, PDHX, ENSG00000256943, ARID1A, MAP2K7, CHAMP1, LOC124900275, FXR2, ATM, PIGL, FOXD3, MARVELD2, CENPN, PACRG, CUL2,
CC2D2B, SNORD58B, CATSPER2P1, ZC2HC1A, RAP1GAP, METTL2B, IBTK, SH3BP5, TCERG1, RMDN1, IQCB1, LURAP1L-AS1, CTU1, ENSG00000236514, AC068205.2, ZNF148, DOT1L, RAD51C, ZFP62, RTKN, MMP17, EIF4G3, RIC8B, PRKDC, TPMT,
RDH13, CHID1, PTK2, VPS16, CFAP119, IGFBP6, SH2D3A, PRPF18, DCLK2, DICER1-AS1, CHCHD4, PRSS27, SKIC3, LUC7L2, BICRA, TMEM208, ACSL6, SET, LLGL2, PHC1, TSSC4, RNF13, MRPL48, TTF2, PRDX2,
SLC22A5, REST, PPIB, ENSG00000281311, CCDC150, ENSG00000272438, ZNF519, COPS4, CSNK1A1, YAE1, RPL18, CDK7, TMEM129, SLC25A30, TBC1D13, AC024651.2, RTN4IP1, CD320, CLIP2, MAP4K2, ENSG00000267699, NAA25, CYB561A3, PLEKHM1P1, ENSG00000261067,
PBX3, LINC01126, CASTOR1, MIS18A, FBXW2, RBBP9, ARL14EP, VHL, PPP1R3D, CNOT9, NAA80, SNORD49A, C16orf95-DT, TSACC, APTR, MIPEP, NDOR1, TBC1D30, AP2A1, MRPS5, ZFAND6, ATG16L2, PARN, KLF4, WDR93,
IZUMO4, ZBED8, RNF103-CHMP3, USB1, MYADM, GRAMD4, RANBP3, PRPF4, ENSG00000260927, RNPC3-DT, EMC10, HMGXB3, BAP1, SESN1, MIR3189, PIF1, DHX32, SPRTN, TLE3, RPL7A, DHTKD1, KLF13, TMEM14A, C11orf68, NFATC4,
MAT2B, MRM3, USP47, DDX39A, FBXL5, BMPR2, ENSG00000275674, ACTR6, TAF12, TARS1, LUZP1, PFKFB2, BDNF-AS, ALG2, ZNF444, CD109, ZNF286A, PCYOX1L, TMEM101, HSPA1B, TM9SF4, OAF, CCNYL2, SLC35B4, ZNF543,
DNAJC19, ZBTB49, TMEM268, EDC3, SEMA7A, ZNF274, ARPC4, SLC37A3, THAP7, IMP4, ASNSD1, NEMF, PLEKHO1, CEMIP2, KANSL1, ACLY, ENSG00000254518, FAM187A, PDX1, PECR, TARS3, UBAP2L, SMIM2-AS1, AMZ2P1, PUS3,
PRICKLE1, FBH1, CDC73, LOC105369885, RPS18, SMPD2, CEP131, EMC2, RABL6, ZNF138, ANXA5, CYTH3, FAUP4, HNRNPA1, ZFX, BZW1-AS1, TAOK1, SGSH, TSPAN17, UFSP1, PRRT3-AS1, CYSTM1, XYLT1, NUMBL, TOR1B,
MAPK10, TMEM59L, MRPL15, ENSG00000235058, EIF4ENIF1, CHD2, ENSG00000255145, EBNA1BP2, BAZ2B, DAGLB, KALRN, TIMM29, RFX7, METAP2, PON2, ENSG00000272663, MDH1, CTTN, HIPK1, PIK3C2A, KMT2C, ZNF143-AS1, CNP, PHETA1, SMYD5,
FAM228B, NUDT1, ARHGEF2, ENSG00000217801, BTAF1, DIS3, NEU1, CCN3, ENSG00000280987, AKAP1-DT, LDHB, LINC00857, LRP3, HYMAI, SNORD1C, NFE2, INTS15, ENSG00000262728, ENSG00000276784, MIR4482, MED28-DT, PPCDC, TAF3, HES6, GDE1,
EXD1, KDM1A, HSPA8, SNHG7, IRAG1-AS1, PPP1R37, SIN3B, APP-DT, SMARCAD1, C2CD5, AL020997.2, TK2, ELOVL1, H2AC11, PRMT5-DT, MLLT6, GDI2, XBP1, RING1, HOOK1, EEF1A1P23, TMEM216, IFFO2, RPS13, PABPC1,
REEP5, H2BC4, FBXO2, TIGAR, ENSG00000273106, WDR81, CFAP410, MRPL58, NCAPH2, G3BP2, DNAJA4-DT, TAF11, NARF-AS2, ADAM17, CCDC174, MRRF, ENSG00000272801, SLC61A1, DNAL1, BCAS3, ENSG00000274760, GREB1L-DT, ABR, ERN1, CWC27,
UBA52, SLC38A12, KRTCAP2, MIR5091, C11orf24, SETD3, TAF5L, BBIP1, CCDC137, ATPAF1, ATG4D, PLBD2, TSEN54, NDUFV1, TDG, NDUFS7, P2RX4, BUD13-DT, SH2D3C, IBA57, TBL1X, NDRG1, LTBP4, ZNF544, ENSG00000267475,
ARMCX5, HMGB1, UNC79, TRAPPC9, BTG3, YTHDF2, PRELID2, ENSG00000270761, NAA15, DENND2C, VPS28, SPEF2, KDM4B, EEF1AKMT3, MARK3, TYW1B, AEBP2, BECN1, NIT1, TBC1D31, CFAP43, WNK1, NME6, RASA1, FTX,
ARPC3, RACGAP1, VKORC1, AC135048.3, ZNF721, LOC124906892, DMGDH, PIAS2, GTSE1-DT, ENSG00000260282, ENSG00000262481, IL17RC, FBXL14, GPATCH2L, IFT56, PARP1, UNC5A, AC073263.2, UBE3C, LIFR, KLHL27, OGA, ITGA3, KIFBP, RNF24,
H3-3B, AC074050.2, COX7C, NOXA1, MIR3913-1, PDCD2L, PIGO-AS1, EMC6, ENSG00000267422, ENSG00000163156, TMSB15B, GTF3C3, ZFAND4, AL138831.1, ENSG00000259717, ERCC6L2-AS1, FIBCD1, SETD2, PSMC2, SPIN1, DIP2B, HAUS5, ENSG00000283411, AC083843.2, VMAC,
CHPF, EEPD1, SIRAL2, ADIPOR2, LINS1, AC009118.2, HIRIP3, SURF1, STARD5, ZHX1-C8orf76, C19orf44, AC093503.1, TRMT10A, APLF, ENSG00000268186, MRPL32, SLC16A6, MCTS1, CIAO2A, UPF3A, BTN2A3P, DDX55, IL5RA, ELP3, CHIC2,
CHCHD1, SNORD27, ALG3, CCSAP, MRPS18A, ZNF644, ENSG00000260735, PIGC, AC135050.5, GPRC5D-AS1, WDR3, VIRMA, IPO13, AL137009.1, PCNT, ZNF213-AS1, TPGS2, AHI1, UBXN1, NINJ1, EXOC8, EIF4G1, C4orf36, SLC9B2, TNRC6C,
SMARCD3, COX11, NOCT, PDLIM7, ERF, CCDC90B, TEAD1, MRPS22, DTWD1, DPYD, ENSG00000272556, C9orf85, MTERF2, UFD1, GALNT10, FAM110C, FBF1, ENSG00000272822, PRXL2B, ZNF264, CNOT3, IRX5, EIF3H, RFWD3, RFXANK,
MRPS31P5, SPATA2, KHDRBS3, SYNPO2, DMWD, TENM3, NPIPB2, COPB2, ZBTB39, CHCHD3, ENSG00000259843, WDR4, IDH1-AS1, RPL24, SDF2, AHDC1, SLC25A26, SNHG3, CDV3, SPG11, TFIP11, SFN, ANP32B, HAX1, SEC22B,
LOC107986277, SEPTIN7P2, TRAF1, GTPBP1, AF213884.3, DNAJC18, MAFK, PER2, CBLB, CXADR, ENSG00000283189, ENSG00000251396, ENSG00000231770, KLHL11, FHOD1, MED20, NUCLEOLIN, MIF, DDX25, ARHGAP19, CCDC77, HLA-A, MFN2, C1orf50, CSRP1-AS1,
ENSG00000198948, ZNF77, LYPLAL1, SNX29, ABCB7, SIRT3, RNASEH2B, ENSG00000272657, PSME4, SLC25A5-AS1, NPLOC4, TSPAN6, KCTD9, BOP1, TMEM170A, INIP, DMTN, KATNBL1, EPHX1, TTC23L-AS1, SLC38A9, PCGF2, MIB2, AC010761.2, PFKM,
YTHDC2, CORO1B, AMMECR1, ENSG00000255513, CENPB, STK4-DT, PCGF3, SMC5, AC010336.1, CSRP1, MTCH1, EGR1, LINC01843, PEX12, MAGT1, NUDC, SOX6, STARD6, HBS1L, PTPMT1, CDK17, ISL1-DT, PHF20L1, OGDHL, ZNF800,
ANKRD9, ENSG00000223653, CNOT4, CHMP6, SAXO5, NXN, GLDC, VCAN, ZFAND5, RTF2, LDAH, HCG15, NUFIP2, HDAC6, SPATA7, MEF2A, PDXDC2P-NPIPB14P, AC114803.1, PYROXD1, CRLF1, ARID4A, ARHGAP40, SSU72-AS1, ID2-AS1, ENSG00000256030,
TNFSF9, TTF1, LGALS3, IER5L, FAM135A, TTPA, FBXO44, TMEM243, ENSG00000254027, MANF, YAF2, LOC105370103, STARD7, AC117394.2, NISCH, DHX38, MTFR1L, ZNF768, TBPL1, RBX1, SNORD25, LLPH, ARID3C, ENSG00000196826, DNAJC30,
ENSG00000254635, ISL2, AC008897.2, MIS12, GAS5, AHCY, TUBGCP5, RIN3, NCK1, TCTN3, USF2, GNAI3, ENSG00000253552, ZNF559-ZNF177, PGGT1B, ZNF18, CHORDC1, SPA17, RORA-AS1, WDR87, PRIMPOL, DERL1, TESMIN, PRDX5, ENSG00000251003,
CASP2, GTF3C2, BCL9L, RPA1, POLR3E, OARD1, UBE2E3, FAAH, RAB6B, SEPHS1, P4HA1, TEF, SMIM30, MIF4GD, FPGT, ENSG00000225039, KCNK5, SCAMP2, ARHGAP21, SPTBN1, HEXA-AS1, ENSG00000226659, ZFR, ENSG00000255198, RPRD1B,
CNOT12, AL139288.1, VASH2, YWHAQ, FKTN, RUSF1-DT, SECISBP2L, TRABD-AS1, GARIN5A, CHD4, SPG21, TRIM21, ENSG00000238290, ENSG00000205534, VPS4A, C4orf33, NEURL4, KIF1C, ENSG00000223725, EIF4G2, PRDX6, SLC31A1, EP300, TCF19, FKBP2,
SLC35H1, DTX2, AC017100.1, ZNF35, FRMD6-AS1, SIRT5, ENSG00000272762, ARHGAP32, AMMECR1L, ZDHHC17, DNAAF10, HTT, SAT1-DT, TRCR1, BAZ1A, ZNF280D, PLEKHG4, ELL, PODXL, ATAD2B, LRRC14, HCCS-DT, MRFAP1L2, ARHGAP44, NOL11,
HPF1, P4HTM, ATG10, ATG4C, DCTN6, ENSG00000235159, KRR1, DDX17, EDF1, AL021878.2, ENSG00000141979, HDAC9, DANT2, MIR3928, DTD2, CXXC5, CENPM, MIA2, RITA1, SBNO1, HSH2D, CYP2U1, AL121906.1, YIF1A, PSMB9,
ENSG00000124224, TM7SF2, RNF111, HMGCL, H2BC5, CMTM6, ARL6IP1, QSOX1, YAP1-DT, WAC, RXRB, SNX30-DT, UBE3B, FBXW8, GLUD1P3, KIF4A, PPM1N, CSTB, SETX, PRSS23, ENSG00000255339, RUNX3, PDCD6IP, SPTLC1, SLC30A5,
EIF4EBP2, LAMA3, NSMCE2, TOMM40L, ZSCAN5A-AS1, CENPC, ENSG00000234076, PLOD1, ENSG00000237945, PELP1, FNIP2, VDAC2, RXYLT1, AC015726.2, RPS6KL1, KIAA0319L, KAT5, INSIG1, GOLPH3L, COTL1, PPDPF, MCPH1, ZNF691-DT, MYBL1, EFCAB11,
ATG7, RPS6KB1, UBAC2, FBXO24, WDR33, CCDC186, TMEM186, CHD1L, GNAI2, MND1, DDX5, ENSG00000248925, SNRNP200, RELT, CTSV, MITD1, KLHDC4, LRRC47, TESC, VASN, CCDC107, CREM, PER1, AC004895.1, LARP1,
UPRT, ZMYM1, NDRG4, ANKRD36C, EMD, AC016773.1, PTPRH, PMEL, SGF29, JMY, CDKL3, TMEM97, FXR1, BOD1, NIN, GMEB2, MYH10, ZNF558, NAA60, MICAL2, SLC25A21, MRPS27, ANAPC5, IL10RA, MTIF3,
EIF2B4, WEE2-AS1, RBM7, C16orf46, TXN2, ENSG00000282836, EWSR1, GEMIN6, SPRYD3, B9D2, AP003068.1, NOP2, ENSG00000214106, SLFN5, COX10, ENSG00000215154, UBASH3B, PIH1D1, ADD3-AS1, MYH9-DT, GNAI1, SLC2A11, ATXN7L2, CST6, SLC35F2,
SNHG19, DNAJA4, ZNF92, LIN7B, ENSG00000282682, ZCRB1, CCDC110, STRADA, AL161772.1, LBX2, CLUH, BNIP3, SNHG33, LOC100505942, RSPRY1, CPNE8, PDS5B, STK11, TBX3, RPL36AL, MYCL, ADAP1, RPS6KA5, TBX6, ENSG00000261029,
DKKL1, ZNF440, TRIM46, IER3, RAB8A, ATF4, RAB11FIP1, NOSIP, RPS3, CYP4F22, NET1, BLZF1, BTBD10, HACE1, ABRAXAS2, PEX13, USP38, MALSU1, GSKIP, LATS1, ATF7, ZBTB43, FMNL2, CHRNA1, DLG4,
RPS6KA4, SSH2, ISL1, CSTF2T, ENO1, NASP, FSIP1, SMAD4, MIR4470, AMDHD1, PPP2R5B, PICK1, ZNF252P-AS1, PGM2, CORO6, ATG14, AP2M1, TOE1, ENSG00000133961, NUDT5, ENSG00000230061, ENSG00000246889, ACBD5, PHAF1, SLC31A2,
TUBB3, ACOX3, ENSG00000273269, ENSG00000248334, RNMT, C2orf15, TUBA1B, SMTN, HM13-AS1, IL4I1, POLR1G, SUPT5H, PSMG1, SLC39A14, SAMD15, ZNF775, NDUFB8, ENSG00000272677, SMYD4, ENSG00000272172, AL135905.1, SCAP, ZRANB3, PPP3CC, RBPJ,
FZD4, SLC37A2, R3HCC1L, MIR3667HG, DPY19L4, CCDC7, PPP4R3B, SUV39H2, FOXM1, DANCR, DENND3, SUMO1, AC022364.1, ASCC3, ZBED1, FZD2, RNU2-63P, HGS, USE1, MED1, SRM, AL109811.4, DNAJC28, TRPV6, TBC1D23,
AL158152.2, ZNF511-PRAP1, DAXX, MFN1, TFDP2, SRSF2, FAM135A-AS1, EIF3D, ENSG00000274322, AC079313.2, TKFC, FKBP8, ZFP1, LOC122526780, PWWP2A, NELFB, AP5M1, SNRNP40, ATF7-NPFF, DUSP5, AL392046.1, TUFM, CCNB1IP1, MKRN3, SLK,
ZNF24, AL139246.5, ETV2, TSLIG3C, AC098850.2, ZC3H13, SPESP1, RPL35, VWA5B2, LRRK1, PDGFB, LEO1, TUBGCP3, SCFD1, LINC01547, TRIM65, RAB5B, URGCP-MRPS24, ZNF782, LZTS2, CNPPD1, NUP214, LINC02166, GRPEL2, LZTR1,
CCDC87, SEC61B, VAMP2, EXOC1, ARNT2, SPIN3, AFG3L2, PCNX1, DUS3L, EIF5B, ATP7B, IER2, RBM20, DIPK1A, TXNRD1, EXOSC3, PTGER4, MTIF2, PPP2R5E, ARCN1, MCCC2, PRR5-ARHGAP8, TPGS1, STK17B, THAP4,
DDB2, VPS13B-DT, TOP2B, DAD1, LMAN2L, AC092143.2, PLK2, NDUFS2, FAR1, PREP, ABCC3, ZNF687-AS1, SNX6, AC068831.6, MAN1B1, PPCS, DDAH1, ANKDD1A, RN7SL1, OTULIN, DNAAF1, SEC31A, ANP32A, ZNF33B, CEP192,
RAB4A, BTK, PRMT1, TRAF2, RN7SL832P, EIF2B2, APMAP, NOTCH3, LMBR1, AC110285.5, SART1, ENSG00000256861, STAT4-AS1, ENSG00000256073, NME7, ENSG00000229931, H2AC17, ADH5, ATP10D, ENSG00000228293, ABHD14B, ENSG00000259784, CDC23, FUBP1, CALR,
MYO5B, ABHD14A-ACY1, ZNF45, PELP1-DT, STX8, ST6GALNAC3, RNF170, TMF1, CCT6A, MINDY3, USP39, HINFP, KATNA1, TCEANC2, NDST2, ENSG00000230091, NUP188, AP001178.1, ABHD5, VPS37C, PABPN1, PSMA3-AS1, SNORD26, SKIC2, DKK1,
DMXL2, MRPS18B, ENSG00000229582, CORO1A, TLR5, URB2, LINC01572, SERAC1, NEAT1, MIR9-1HG, C19orf25, NAA35, PIERCE1, H3C13, FAM149B1, GNA11, HELZ, GPCPD1, ODC1, NABP1, VPS52, AC007663.3, RHOT2, FOXP1, HEXIM2
